Structure: ABaraapapp
Species: Caenorhabditis elegans
Database: Alliance of Genome Resources curated wild-type expression
Description: embryonic cell
Identifier: WBbt:0005999
Parent terms: is a embryonic cell

Genes expressed here (2):
- egl-18 (Putative transcription factor egl-18): (Nematoda Life Stage, in situ reporter) PMID:11532911
- elt-6 (Transcription factor elt-6): (Nematoda Life Stage, in situ reporter) PMID:11532911
